Set: saa
Species: Homo sapiens
Database: Harmonizome dataset GeneRIF Biological Term Annotations
Set type: biological term
Association: gene-biological term associations from literature-supported statements describing functions of genes
Measurement: association by literature curation

Genes (40):
AMY1A AMY1B AMY1C APOA1 APP CALCA CCL2 CCR5 CD36 CRP CST3 CTSB F3 FPR1 FPR2 IL11 IL1B IL23A IL6 LEP LIPG MAPK1 MAPK3 NFKB1 NLRP3
P2RX7 PLA2G7 PLAU PON1 PPARG PTGS2 PTX3 SAA1 SAA2 SAA@ SCARB1 SELENOS STAT3 TLR2 TNF
